# ZNF559 (zinc finger protein 559)

Organism: Homo sapiens
Source: ChEA3 tissue library, endocrine glands
Content: genes co-expressed with the factor in samples of this tissue

Co-expressed genes (299):
GOLGA8DP, USP17L22, MARCKSL1P1, RP11-216N14.5, RP11-129B9.2, KARS1P1, AC010522.1, RP11-433P17.1, RP11-4M23.4, OR2M7, AC006509.4, SRY, MTCYBP14, RP11-126O22.11, OR7E105P, NPAP1P6, KRT18P39, ADORA2BP1, SPACA1, CICP8, TSBP1, TRBV7-9, OR4A16, TTC39DP, RFPL4AP1,
MTND1P20, GAGE12C, GAGE12D, CALHM3, SLC6A19, SLC22A14, DNM1P49, YPEL5P2, SSU72P6, SSU72L5, IL13, CICP11, SMPD4P2, NBPF7P, RP11-219G17.6, HMX2, PRELID3BP10, RP11-163O19.11, CTC-360J11.4, AC006461.2, CEACAM18, OR11K2P, UCMA, CICP23, RP11-89B16.2,
AIFM1P1, GOLGA8EP, THUMPD1P1, TPT1P11, OR2J4P, PRR30, SSU72L4, OR2M5, RP11-716A19.3, RP11-1060J15.5, AKR1B1P6, KRTAP10-7, KRT74, RP11-564C4.4, RP11-347C12.12, POM121L12, FAM90A17, RPL23AP4, PGAM4P2, TMEM256P1, RP11-345P4.11, AC009237.10, AK4P5, AC092159.1, UNC93B2,
BCRP6, RP11-536P16.4, TTTY25P, CTD-3236F5.1, KRT17P1, AC011406.2, RP11-90H3.1, MYBPHL, TRIM43, KIR3DP1, TECRP2, USP17L16P, PROX2, NUDT19P5, RP13-1056D16.2, FECHP1, AP000350.8, RP11-344L13.1, CTD-3148I10.9, SPACA3, RP11-356C4.6, FO538757.2, CYP2A7P1, CYP2C59P, RP11-241F15.5,
RPL7P25, IMPDH1P11, HMGN2P30, PRAMEF6, VSTM2B, KRTAP10-3, CFAP77, NEK11, KRT8P40, RP11-414H17.2, RP11-536P16.8, CT45A1, TBC1D21, CICP22, CIMAP1D, CHRNA2, CTC-523E23.10, SP9, KIR2DS4, ODF4, TYW3, KRT16P1, PDCD6IPP1, POTED, FIG4,
SLC22A8, PDLIM1P3, PYDC1, CTB-96E2.2, RPS24P16, AC007322.3, AC010141.1, ANKRD26P3, IGLV3-13, SHMT1P1, RP11-281O15.7, RP1-290I10.2, KRTAP6-3, RP11-56P9.10, SLC32A1, REXO1L6P, RP11-371E8.2, AC069282.6, PRDM9, PLPPR5, UROC1, RBPJP6, RP11-640N20.8, ADAM6, RP11-1378G18.1,
XRCC6P4, RP11-467J12.2, PGLYRP1, KRR1P1, RPS4XP19, ZFRP1, RP11-382J24.2, KB-1396H2.2, RP11-293B20.2, CYP4V2, ZNF182, RNF151, EOMES, SEPHS1P1, HTR4, GOLGA2P8, S100A7A, RP11-5N19.3, RP11-342F17.1, CH507-152C13.4, RP11-708L7.9, H2BW2, OR1X5P, ABCD1P2, RP11-262H14.5,
SLC28A1, CRBN, MARK2P15, MRPS31P1, RP11-104C4.2, AKR1C8, MAGEB6B, OR2F1, USP33, KCNV2, RP11-333A23.2, RP11-102M11.1, RP11-667F9.1, ABC14-864958H18.2, GRPEL2P3, KRT18P50, CUBNP1, CFAP100, REXO1L12P, KIR3DL1, MTATP6P30, USP17L9P, GIN1, HAPLN4, PSMC1P13,
AL133244.1, PURG, BX072566.1, WFIKKN1, ASB10, SPATA31E1, DCAF13P2, RP11-883G10.1, RP11-674I16.1, RP11-548K12.1, DPH5, HNRNPH1P2, TUBB8P3, FAM90A5, CTD-3187F8.12, RP11-528A4.3, RP11-4K3__A.3, AC010150.1, ANKRD53, SPATA8, UOX, RP1-232L24.4, LLNLR-276E7.1, MTND2P13, RP11-400K9.2,
THAP12P5, SEPTIN7P1, TRNT1, KANSL3, PIEZO1P2, RP1-102E24.9, PRPSAP2, CCDC87, GOT2P2, PTPN2P2, TRIL, MTCO3P30, KBTBD6, WFDC12, RPS18P9, LILRA1, NIPSNAP3A, RP11-288K12.1, LAIR2, FBXO38, ELMO2P1, HTRA4, CLCN4, RP11-632K20.6, DCDC2B,
DBT, VPS45, GLDCP1, RP11-302F12.2, CICP26, YBX1P4, ETF1P1, RP1L1, RP11-178H8.3, GOLGA8F, ZBED8L, PARP16, CAPN14, TERF1P5, POLG2, CECR2, KRTAP10-11, PPP1R9A, BCRP7, GPR32P1, MTHFSD, RP11-745H7.1, TMEM80, SHPRH, RP11-678L1.1,
RPL4P4, LY6G6E, CPB2, RP11-241J12.3, KB-226F1.5, ZNF418, HSPD1P10, OMA1, ASPA, FOXD4L5, MORN1, DNM1P34, DPP8, MYO3A, SETD4, KRT25, APBB2, PRR23B, VPS36, TRAPPC11, TBCK, SERPINB9, RARS2, AK6
